Organism: Mus musculus
Source: Gene Ontology annotations
Aspect: biological process
Evidence codes: IMP mutant phenotype

Genes annotated directly (1):
- Ap4b1 (adaptor-related protein complex AP-4, beta 1): involved in, IMP PMID:18341993

GO term: protein localization to somatodendritic compartment
A process in which a protein is transported to or maintained in a location within the somatodendritic compartment.
Identifier: GO:0061938
Synonyms: somatodendritic protein localization
Parent terms: is a intracellular protein localization
